Organism: Homo sapiens
Source: DisGeNET, all sources
Class: Anatomical Abnormality

Score 0.1 to 0.3 (16):
ABL1 RUNX2 ERF EZH2 KCNJ6 MYH3 PIK3R1 SEMA3E HUWE1 SPECC1L TBX22 CHD7 PIEZO2 TWIST2 NALCN CTU2

Disease: Dimple chin
UMLS: C4317152
